# Striatal inhibitory neuron, Brain

Organism: Mus musculus
Source: CellMarker 2.0
Tissue: Brain
Condition: normal

Marker genes (3):
- Gpr88 (G-protein coupled receptor 88): experiment (PMID 30635555)
- Isl1 (ISL1 transcription factor, LIM/homeodomain): experiment (PMID 30635555)
- Rxrg (retinoid X receptor gamma): experiment (PMID 30635555)

Papers: Single-cell transcriptomic analysis of mouse neocortical development. Nature communications 2019 (PMID 30635555)
